Organism: Homo sapiens
Source: ChEA3 tissue library, liver
Content: genes co-expressed with the factor in samples of this tissue

Co-expressed genes (300):
KAT2B, FAM13A, RCAN1, KLF3, INSIG2, BCL2L13, ELP2, RLF, ZFP1, MORC3, CEP57, ART4, ANGPTL4, MAP3K2, HBP1, TAPT1, CAT, NGLY1, TUT7, TRMT1L, ALAD, STRADB, FBXL3, CYP39A1, TLCD4,
LNPK, RSBN1, ACBD5, ACADSB, PLSCR4, DCUN1D4, ARRDC3, CREBL2, BNIP3, TEX56P, HILPDA, TGDS, CDADC1, MEDAG, MMUT, CSF3, ERI2, BCKDHB, PANK1, DBT, KLKB1, FERMT2, CREBRF, FOLH1B, TBC1D23,
JMY, ACSM3, SLC39A8, CDC40, ACADM, BNIP3L, DMGDH, BCHE, KDM3A, PBLD, OXR1, SFXN1, GRAMD1C, DDI2, TBCEL, FNIP2, ZNF24, IKZF5, SRD5A2, KMO, FBXO7, AADAT, TRIM23, CBR4, CLPX,
GYS2, PI4K2B, ADH1B, HSD17B13, ATG14, CEPT1, SEPSECS, CYP2J2, ABCG2, TUBE1, HS3ST3B1, DPYD, PDE8A, GLYAT, CEP120, RORA, SLC35A3, INHBA, RHCG, SNX9, ARL6IP1, ADM, RANBP3L, CHPT1, ZNF395,
SELE, ZDHHC17, GBA3, PGM1, FOLH1, SAP30, FEM1C, ATOSA, FCHO2, CPED1, MPDZ, SLC38A4, POT1, PPP4R3B, SUCLG2, CDKN1B, NET1, DNAJC25, MAP2K1, ADH6, ACADL, RHOT1, HAO1, N4BP2L1, TNFAIP6,
GLS2, MEF2A, HSD11B1, ERMAP, NAPEPLD, GABPA, DIXDC1, BAAT, KDM7A, THNSL1, EHHADH, ANKRD37, SIRT1, PLPP3, ADAMTS4, UGP2, CPM, ABCB10, ITCH, ALDOB, PON3, DCAF11, ALDH6A1, SMIM14, PON1,
FBXO3, CPOX, ZNF770, CTSO, APOF, SCP2, RUNDC3B, USP12, PI15, DYRK3, PJA2, DDIT4, LMAN1, ESD, SIAH2, SLC2A2, SEC14L2, MBLAC2, EPB41L4B, COPS2, TTC4P1, BHMT, PLD1, ABCA6, AKR1D1,
PPM1A, IYD, NFIL3, HIBADH, CLK4, ADH1C, KCND3, AGMO, RMDN2, TMEM131L, ABI3BP, TTPA, PDIK1L, ALDH9A1, HNMT, STK38L, SDHD, CPEB4, LIN7C, KLHL2, KLF9, CYP4A11, IPMK, ADH4, LRRC40,
DEPDC7, CFHR2, USPL1, FECH, SLC11A2, PDLIM5, CUL4B, FAXDC2, DHFR, PMCH, FOXN2, AADAC, USP15, TAB2, HOGA1, CYP2C9, PMPCB, DSG1, F11, TMEM220, CNGA1, GLYATL1, ZNF654, TEK, PAIP2B,
EEF1AKMT2, FMO4, HECA, PIGV, ASPA, DMRTA1, SGMS1, CEMIP, ARID4A, XRN1, LEP, KDSR, AASDH, ZNF385B, AQP9, NIPAL1, TMT1A, KLF12, ZBTB44, CYP4A22, MTHFD1, CDO1, SLC10A1, MARCHF8, CYP2C8,
UFL1, PHYH, TNS1, SLCO1B1, ADH1A, CCDC28A, ATP11C, NAT2, LARP4, F13B, ALDH8A1, MINDY3, SERPINA4, NADK2, ALDH5A1, DHX40, ABCA8, USP32, PDK1, SEC24B, RIDA, SLC4A1, ZYG11B, HCFC2, PLIN2,
IRAK3, MASP1, PPTC7, CD36, CRHBP, ALAS2, MROH9, TTC19, C9orf72, PLPBP, HMG20A, BBOX1, ITGA5, TDO2, OTC, FAM8A1, FLT1, FOXO3, KRIT1, ANKH, TLR4, ATPAF1, CFAP96, PPP1R3B, EIF2A

Transcription factor: MXI1 (MAX interactor 1, dimerization protein)
